Structure: ABprpppap
Species: Caenorhabditis elegans
Database: Alliance of Genome Resources curated wild-type expression
Description: embryonic cell
Identifier: WBbt:0006237
Parent terms: is a embryonic cell

Genes expressed here (4):
- egl-18 (Putative transcription factor egl-18): (Nematoda Life Stage, in situ reporter) PMID:11532911
- elt-6 (Transcription factor elt-6): (Nematoda Life Stage, in situ reporter) PMID:11532911
- hlh-2 (Helix-loop-helix protein hlh-2): (Nematoda Life Stage, immunohistochemistry) PMID:9187144
- ten-1 (EGF-like domain-containing protein;Teneurin-1;Tox-GHH domain-containing protein): (Nematoda Life Stage, in situ reporter) PMID:15936327
